Organism: Rattus norvegicus
Source: Alliance of Genome Resources disease annotations
Evidence codes: IEA electronic annotation

Associated genes (1):
- Slc34a1 (solute carrier family 34 member 1): implicated via orthology, IEA based on SLC34A1 (Hsa)

Disease: infantile hypercalcemia 2
A hypercalcemia that has material basis in homozygous or compound heterozygous mutation in the SLC34A1 gene on chromosome 5q35.
Identifier: DOID:0061135
Synonyms: HCINF2; Hypercalcemia, Infantile, 2
Parent terms: is a autosomal recessive disease; is a inherited metabolic disorder; is a Infantile Hypercalcemia
